# POU2F2 (POU class 2 homeobox 2)

Organism: Homo sapiens
Source: ChIP-Atlas target genes
Method: ChIP-seq peaks within 5 kb of the transcription start site, averaged over public experiments; at most 1,000 genes are listed

Genes ranked by mean peak score (1000):
BLCAP, ZBTB4, SLC35G6, POLR2A, AHCY, RNF169, ELL, COXFA4L2, CNOT12, ZNF516, STAT3, PRKRIP1, TUT1, ZCWPW1, MEPCE, PLEKHG2, ERCC2, OPA3, FAM219A, DNAI1, MED16, TMEM259, POLDIP3, CASP1, TRMT112,
PRDX5, RGL1, ARPC5, TEP1, SIRT4, H3C13, H2BC18, INTS6L, CNN2, CCDC107, PTPN6, E2F3, H2BC4, H2AC6, ADNP, LMAN2L, SLCO3A1, RUVBL2, GYS1, FCHO1, MEF2D, SCAF1, RRAS, ADORA2A, SLBP,
TLR9, CLEC7A, CEP85L, ACTR3, WDR74, DOK2, RAB4B, MIA, XPO7, JOSD1, GTPBP1, PARP2, SLC39A13, EGLN2, ZNF428, PRRC2A, AIF1, REXO1, CPEB3, IRF3, BCL2L12, CSK, PLCD3, ACBD4, TET2,
ALOX12B, TTI2, ITSN1, CRYZL1, PRDM10, ANXA4, AAK1, POU2F1, DDX49, COPE, AKT2, PIM2, GSTA4, DIAPH1, FGD3, ETV5, SLC1A5, SPI1, H2BC21, H2AC21, H2AC20, RPL7A, MED22, REL, UBB,
SNTB2, ABRACL, SEMA4A, PSD4, TCF4, CBFA2T3, LENG9, SLC7A7, H3C15, H3C14, H2AC19, H2AC18, CDV3, HDAC9, CHD9, PKNOX1, TRAF3IP2, EIF3F, UBA1, CARM1, ZC3H12A, APOBEC3D, TMEM107, PHLPP1, C12orf57,
GBA1, TIPIN, EIF4ENIF1, SNX10, FNBP4, ARL5A, KCNAB2, H2BC26, H2AC25, TLN1, CREB3, PSAT1, H4C16, H2AJ, TPMT, KDM1B, H3C8, H2BC10, GRWD1, STARD10, LTA4H, CEP135, CPLX3, H2BC12, H2AC12,
H3-3B, MXD3, CD79B, PLEKHA2, UNK, SYK, MPEG1, PARP15, PEX11B, USP24, RASGRF1, JAG1, HEXIM1, TMEM39B, ATF7IP, FAM117A, HCAR3, H2BC11, H2AC11, MTRNR2L8, IL21R, UBE2S, SINHCAF, TMEM256, NLGN2,
ENTPD1, TPGS1, GPR137, OCEL1, RABEP2, FOXP1, WDR5B, PMVK, ZNF564, LYN, MTRNR2L2, MSH3, DHFR, HACL1, BTD, HMCES, SMAD1, H3C12, H2BC17, H2AC17, PLD4, H2BC5, H1-4, CFAP36, NDUFAF1,
ZCCHC24, BANP, TNFSF9, SOCS3, TRMT1L, SWT1, TNIP1, DSE, ARRDC3, ZNF595, KDM7A, MAPK1, RPL22, SUB1, ZHX2, CD1D, GADD45A, MACC1, EMILIN1, SYVN1, PPP1R26, SESN3, SREBF2, MVD, NAP1L4,
TSC1, GFI1B, UBE2E3, MAML3, TTC39C, LYSMD2, ADA, RPS16, SPIB, NFIA, TIFA, CDK14, H1-5, ARHGAP27, MLH1, EPM2AIP1, ADNP2, FFAR1, NADSYN1, DHCR7, SELENOT, BIRC3, ARSG, FAM107B, H2AC16,
DOK3, AFF1, CARD16, SCNM1, LYSMD1, SLC16A6, CCR6, CLIC4, PLCXD1, PHF12, MRPL44, TRAF5, FBXO47, IL10RB, H3C3, H2BC3, STX12, CCM2, EGR2, NAPA, PNPLA1, H2BC8, H2AC8, THG1L, SLC7A11,
SRF, TXNRD1, ATP6V0A1, ARL4C, CKAP4, POLM, APOBEC3F, ING1, CD300LB, PER2, VGLL4, CCDC200, VOPP1, H2BC14, H2AC14, RBM47, H3C10, FBXO10, PANK4, ERCC5, ATP1B2, DNAJB4, PAXBP1, NUDT15, RABGAP1L,
HES5, HNRNPLL, TLE4, DPYSL2, TRIM2, RAC2, SBNO2, EEIG1, MTMR12, BTRC, HIP1, HCAR2, ID2, COX19, CPD, MTPN, LUZP6, SELPLG, CNTRL, SAP30BP, RECQL5, RUBCN, ZNF430, TMEM221, ARID5B,
LZTS1, IFRD1, ARID3A, LRIG2, PNOC, USHBP1, BABAM1, USF1, PFKFB4, TSHR, ZFYVE26, RAD51B, SPAG4, PRAME, GNGT2, ABI3, TTBK1, CAPN10, CFLAR, MTRNR2L1, SPRED1, GPR18, EOLA1, MMD, HLA-DOB,
GSTCD, TEX19, NEDD9, ARPC2, PIK3AP1, CD2BP2, MEF2B, STRIP1, CDK12, TTC7A, MCFD2, SUPT5H, SMDT1, IKBIP, APAF1, CYP2W1, PIP4P1, RHOQ, ATP6V1E2, COX7A2, BUB1, TTC9B, CCNP, REXO4, ADAMTS13,
POLD4, C5, RAD51AP1, FERRY3, UQCC2, MAP4K1, EIF3K, SERTAD1, GGTA1, DPEP2, STOM, NUP160, RGS2, TNFAIP8, DLGAP5, AMPD3, SERF2, RAB13, FOXO3, FDXR, NOTCH1, CCSER2, LOC283710, SRP68, GALR2,
WDCP, CABP4, E2F1, DUX4, CD69, DDX50, NAIP, QTMAN, MDM4, PAFAH2, LAPTM5, TACC1, AKIRIN2, TESPA1, RNF43, ZNF541, ELF1, TNRC6B, TLR1, ZMIZ2, TP53INP2, KCNN3, ING4, LRRC56, HRAS,
WDR12, CARF, ZNF732, C20orf203, RPS27, SIAH2, CD46, MAP2K3, H3C4, H2BC7, H2AC7, PHF19, MAP1LC3B2, GCNT1, ASPM, AGRN, SMIM14, ZNF101, STK11IP, TOP1, TSPOAP1, CD180, PDE4A, NDUFA9, AKAP3,
IFNGR2, ATP2A3, NME1-NME2, NME1, INTS5, FCRL4, LSG1, CD27, HLA-DRA, KCTD9, CDCA2, GABRB2, KCNJ11, DGKA, RPL3, TATDN3, NSL1, PDE4DIP, ATP13A1, APOBEC3G, GET4, ALOX5, NINJ2, STX6, SMG9,
ST6GAL1, CTNNBIP1, THRA, PYM1, TEF, SMAD2, COPS4, CDC25B, VMA22, MDM2, XKR3, BCAS2, UBE2J1, ACTN4, FLI1, EIF4A2, DHX8, KDM6B, SNX16, IMP4, MS4A1, TSPAN14, ILF3, STARD7, TMEM62,
PTPN7, TOMM40, SEC23B, NR4A1, HEXIM2, ZSWIM7, TTC19, LONRF1, ZSWIM8, CHCHD1, INTS6, H4C3, H1-6, DLX1, CIPC, ATF6, LOC645177, LINC02909, INSR, UBALD1, STX16, MYH11, SPAG9, BATF2, TMEM131L,
CFAP58, RPL27, RIPOR2, TRERF1, CDKN1B, UGCG, NT5C, SF3B5, ASNSD1, ASDURF, CLDN14, CD22, RBBP5, NFX1, GAPT, CCDC28B, RRAS2, LRRC25, SUPT7L, SLC4A1AP, MMACHC, CCDC163, RACGAP1, SREBF1, PPP2R1A,
SP2, GALK2, H4C5, LY86, ATP13A3, BLK, PES1, GADD45B, P2RX1, NGLY1, ZNF791, ZNF490, PPFIBP1, FAIM, IQCC, ZNF827, RGS3, TAF15, POU5F1, WIPF1, CCNG2, PREX1, TRIB1, SP1, SKIL,
FPGS, LAIR1, CYBC1, TRAF7, USP8, PDE4B, ZNF367, PIK3R2, MIEF1, SH3TC1, ORAI2, RASSF5, FKBP5, ZNF780B, MTF2, CCDC174, SSH2, KLF9, PDIA3, KANSL1L, AKAP11, RNF186, NUDT17, GOPC, RAPGEF1,
NFIB, MRPL1, WARS2, EFCAB5, SPRED2, YJEFN3, NADK, HNRNPA2B1, CBX3, YPEL3, TBX6, NINJ1, BCL10, LDLRAD4, AFTPH, STXBP5, PTPN2, ING3, HMOX1, NECAP1, MAPKAPK2, RND1, MYH7B, GSS, ABTB2,
SDE2, GORASP2, ACSF3, DAPP1, ZNF784, ZMYND8, CTSZ, EYA3, INPP5D, SNX25, NCF2, WRAP53, TP53, CEBPE, LRIG1, SF3A3, FKBPL, ATF6B, KCNJ1, FEM1A, MED25, SLC66A1, AKR7A2, LCORL, BORCS5,
TMEM160, CNR1, BCLAF1, TNFSF15, CFAP20, ZNF215, ZNF408, SMARCC2, ARHGAP1, DCTD, GRK6, ATP5PF, KBTBD6, RPS13, ZBTB20, RUVBL1, H3C2, WDR81, EBF1, MRPL24, ARHGAP17, NOP16, HIGD2A, TOR3A, HSPA2,
NT5C3A, COPS2, EDEM2, SUCNR1, ACP3, RNF11, GABPA, SLC43A3, H4C12, TMED10, SERHL2, GZF1, RBM25, TMEM116, ERP29, ZNF106, UTRN, DNMBP, CNOT1, TARS3, CCNL1, SHOC2, BBIP1, RABGEF1, CUEDC1,
RNF187, IPO5, NUDCD1, TRIM38, MUL1, GOLGB1, TRMO, SMC4, IFT80, CCNI, ANAPC15, SSBP1, TRAPPC9, CACFD1, CCDC59, BEND3, PPP1R2, NFKBIZ, BASP1, CAPN7, SPOP, FPR1, FAM76A, ALG10B, RPS26,
POU6F1, CCDC69, NEMP1, DIPK1A, NADK2, LIME1, LIMD1, MTA2, MTA3, TOM1L2, DRC3, AMD1, TSC22D3, PPIB, KIF15, KIAA1143, ZBTB10, RPS7, GLG1, CWC22, SEC14L1, DICER1, CCNE1, GTF2H4, H2AC4,
RIC1, APOM, TFPT, PRPF31, ZWILCH, RPL4, LRCH4, FBXO24, NME7, BLZF1, TRMT61B, LCK, FBXO46, ACSL3, LAPTM4A, STK17B, FZR1, PPCDC, COA6, KDM3A, VXN, ALOX5AP, TMBIM6, IQGAP2, RB1,
CIITA, OGG1, KMT2A, SH3BGRL, HMGN5, DDX10, POLR3B, ZNF384, ZKSCAN8, SLC39A8, TTC21A, GORASP1, OS9, CCDC146, UBXN1, PHB2, RSRP1, ZNF416, DYNC2I2, WDR11, SLC18B1, CYS1, LUC7L2, LIG4, IL12RB1,
BAG6, ARHGAP9, C19orf67, INHBE, GPCPD1, GLI1, OGDH, MARS1, COMMD2, SMC6, MDGA1, GEN1, DERL1, NDE1, MARF1, NOP10, UBE2D3, LAMP3, LRRK2, PRICKLE2, PEA15, VCP, VIPAS39, AHSA1, ENTPD4,
PDXP, XKR6, XPC, LSM3, RUNDC1, PTGES3L-AARSD1, MVB12A, TUBA4B, TUBA4A, VAV1, EIF1AD, BANF1, SSR3, ZNFX1, PRDM1, ALG10, TBCC, BICRAL, RHOH, LRRK1, RNF166, PPP6R1, KATNB1, PVRIG, TRMT44,
ACOX3, MGST3, GLS, CLINT1, RMND1, DCPH1, WBP2, RPRD2, CRLF3, IRF2, MCUR1, ISG20, TIMM9, THOC1, KIAA0586, HAX1, NOTCH2NLA, SP140, SP110, ABHD12B, SACS, VCPIP1, C8orf44-SGK3, RPL38, COPS7A,
TSLIG1, RBBP4, KHSRP, MIGA2, ZNF668, ZNF646, HMGA1, DENND5B, FAM111B, UBE3D, PAK1IP1, DOP1A, C6orf52, AKNA, SRSF7, PPIP5K2, GIN1, CAP1, ZNF724, PMAIP1, TNFRSF17, NPIPB2, LACC1, CCDC122, ZBTB5,
NUTM1, OTUB2, CLCN3, AFF3, SBNO1, GTF2B, ASB2, YJU2, PRKCE, EFR3A, BBC3, FAM168A, RPL23A, RAB34, MOB4, ZBTB37, TIPARP, MPV17L2, RASA4B, UTP3, RAPGEF6, ZNF804A, ARAP1, HSP90B1, EGR3,
TRAPPC3, POC5, LY9, EEF1A1, ZNF831, DNAJC16, CASP9, SF3B6, FAM228B, TBC1D10B, MYL11, STAT2, APOF, MRPS18C, HELQ, ARHGAP19, RRM2B, NBPF11, CCDC14, PLGRKT, CIRBP, PRDX1, VNN2, ATF3, TCF3,
CHMP7, YEATS4, SRSF3, TPCN2, NOTCH2NLC, CDIPT, RGS18, PSMA6, NOTCH2NLB, KNTC1, RPL32, RASA4, PLAAT2, RPAIN, NUP88, TTF1, CYTH2, ZNF3, HOXC4, FUS, MNT, CXCR5, LRFN3, RFTN1, TOR1AIP2,
TOR1AIP1, TMEM100, SLC12A6, MYBL1, GTF2A1, CCL3, EIF4H, MBD4, IFT122, RPS12, CNIH4, CTF1, BCL7C, HNRNPH1, LASP1, CLPB, TAX1BP3, EMC6, CEP112, IFT172, CRYBB1, PSMD8, HMGB3, PAQR4, KREMEN2
